# ZBTB7A (zinc finger and BTB domain containing 7A)

Organism: Homo sapiens
Source: ChEA3 tissue library, prostate
Content: genes co-expressed with the factor in samples of this tissue

Co-expressed genes (300):
NFIC, BRD4, ARID3A, JMJD7-PLA2G4B, ZFPM1, MAMDC4, ITFG2, RTL10, RUNDC1, STAG3L2, COG7, ZNF414, AC141586.5, ZNF526, LRP10, NSRP1, BAIAP3, C6orf132, USP42, PRMT7, ANKRD11, CES2, CRTC1, PCDHGB6, EMILIN3,
RP11-468E2.4, CTC-479C5.12, ZNF90, POLD4, DMWD, AIPL1, P2RY11, SIN3B, SPDYE3, FOXP4, QTGAL, PPP1R37, CTC-260F20.3, AC009950.1, RMND5B, CLCN7, RP11-315D16.2, MMP24, ING5, SPDYE7P, TBXA2R, SLA2, DND1, BRICD5, DNAJC17,
PRMT2IP, GP1BB, ANKRD19P, RP11-10G12.2, AC004953.1, PTGDR2, DLEC1, SAFB2, SUN3, RPL23AP57, SRPK2P1, TNRC18, RP11-290O12.1, PURA, RP4-785G19.2, IL17RA, RPL5P9, PIP5K1C, MTND4P30, CENATAC, RP11-93O17.2, MGC2752, ZNF276, CYP2B6, PIAS4,
RP11-734E19.1, NQO2, DEGS2, ZNF500, CTC-484M2.1, FOXH1, PHACTR1, RP11-692M12.5, CIC, GS1-309P15.4, TBCAP3, MESD, RPL13AP6, RP11-90O23.1, RAD9A, USP36, RP11-130L8.3, EEF2K, SNRNP35, SH2D7, CTD-2192J16.22, ARFRP1, FUZ, RP11-542C16.2, AC111200.2,
FKRP, SHC1P2, RP11-434D2.9, BICRA, RSPH9, AMDHD2, FAM133DP, TMEM239, DNM2, RPL12P12, RP4-701O16.5, PHKG1, ZNF385A, MAFF, RPL21P122, CCDC74BP1, TRMT2A, USP27X, NPM1P4, MLXIP, PLTP, ST13P2, DGCR6, NFATC2IP, YWHAEP1,
RP11-480O10.2, DNAJB12, PDILT, SIX3, DMPK, RP11-24B13.2, BRD7P2, DPP6, FAM110A, POMT2, KRTAP5-4, MED16, THOC2, POLR1G, FBXL8, RNPEPL1, RPS8P10, B3GNT9, RP1-296G17.3, CTU1, RP11-48B14.1, RP11-983G14.3, RPSAP75, AC008686.1, HMGB1P1,
NR1I3, LL0XNC01-131B10.2, CIAO3, CRLF2, ZNF257, CIMIP2A, RP11-356M20.2, AC091492.2, FHIP2B, CHST5, TCF25, STOML1, FIMP1, TEKT3, ERICH1, B3GNT4, PTGIR, AL354828.1, PSMD10P2, DHRS7B, TTLL2, ACOX3, DGAT1, PSPN, SLC49A3,
PPP1R27, RNASEK-C17orf49, DBP, ZBTB4, RTEL1-TNFRSF6B, ZNF385C, RP11-36C20.1, INMT, FLT3LG, SLC4A1APP1, RAB11FIP3, TREX2, GPATCH1, FAM221B, METRN, MAVS, CABP7, TEN1-CDK3, ZC3H4, ASPSCR1, ST13P15, NMT1, RPL23AP38, RFX1, PACS2,
ITSN1, ZNF791, SLC13A1, SYMPK, RP11-234N17.1, SNX22, OPA3, IQCN, GBP1P1, ZNF70, IRF2BPL, RP11-691N7.6, HMGN1P38, GAGE1, EPN3, EIF5B, RP11-44D5.1, PPM1N, RPL12P13, EIF5AL1, CTD-2090I13.3, KCTD19, SHCBP1L, PDGFA, MYH3,
STX1B, RP11-345J4.5, RASA4B, MLLT6, CD72, SLC5A2, LYPD4, JMJD8, YBX1P1, DBIL5P, CSTL1, GABBR2, PRAM1, EIF2S2P2, MOV10L1, PIPSL, RPL12P42, AD000671.6, SLC19A1, CWF19L2, RP11-23E10.4, CNP, RP11-737O24.3, RRN3P3, RP5-928E24.4,
FOXP3, CADM1, TSPAN14, WDR55, MED15P9, AP3D1, TMEM8B, CCL15, GALNS, TCHP, RP11-354K4.1, SLC5A10, ARHGAP19-SLIT1, SLC60A2P1, RP11-54D18.4, ST13P3, SPMIP8, DNASE2, ZNF785, NEK5, ZC3H7B, RPL12P27, STAT5B, FZR1, IFT122,
LMF1, RP11-443I9.1, CNTD1, CCDC107, RP11-34P1.1, PPP1R14D, GINS2, SRP72P1, FAAP24, GPR85, PSD4, C17orf67, RPGRIP1, GFOD1, ZNF428, FUT2BP, RP11-43P5.1, SLC25A48, PRXL2A, TAPBP, LRRFIP1P1, HMGN1P37, LCAT, PHYKPL, RPL5P24
